abnormal tidal volume
Mus musculus, Mouse Genome Informatics, Mammalian Phenotype annotations of single-gene genotypes

anomaly in the volume of air inspired or expired during each normal respiratory cycle

Identifier: MP:0002313
Parent terms: is a abnormal lung volume
Child terms with annotated genes: increased tidal volume (11); decreased tidal volume (10)

Genes whose perturbation gives this phenotype (1):
- Chrnb2 (cholinergic receptor nicotinic beta 2 subunit): Chrnb2<tm1Jpc>/Chrnb2<tm1Jpc> PMID:15450117

Further genes annotated to more specific terms (19):
Ache Adamts7 Cdh26 Cisd2 Drd2 Egln1 Eya3 Gpank1 Hif1an Hopx Ighmbp2 Kl Nipal3 Nos1 Phox2a Pitx3 Pnck Unc119b Zscan10
